# synaptic signaling (GO:0099536)

Organism: Danio rerio
Source: FishEnrichr library GO Biological Process GeneRIF Predicted zscore
Set type: genes predicted for the term from their co-expression with genes already linked to it

Genes (72):
- arhgap1 (Rho GTPase activating protein 1)
- camk1da (calcium/calmodulin dependent protein kinase IDa)
- stmn4 (stathmin-like 4)
- pgk1 (phosphoglycerate kinase 1)
- lurap1 (leucine rich adaptor protein 1)
- atp6v1aa (ATPase H+ transporting V1 subunit Aa)
- wnk1b (WNK lysine deficient protein kinase 1b)
- ccdc136b (coiled-coil domain containing 136b)
- s1pr1 (sphingosine-1-phosphate receptor 1)
- mapk8ip3 (mitogen-activated protein kinase 8 interacting protein 3)
- slc4a4a (solute carrier family 4 member 4a)
- mef2d (myocyte enhancer factor 2d)
- slc6a9 (solute carrier family 6 member 9)
- nr2f1a (nuclear receptor subfamily 2, group F, member 1a)
- macf1a (microtubule actin crosslinking factor 1a)
- elavl4 (ELAV like RNA binding protein 4)
- ntn1b (netrin 1b)
- glra1 (glycine receptor, alpha 1)
- mtbl (metallothionein-B-like)
- maptb (microtubule-associated protein tau b)
- slc17a7a (solute carrier family 17 member 7a)
- slc6a5 (solute carrier family 6 member 5)
- clstn1 (calsyntenin 1)
- cdk5r1b (cyclin dependent kinase 5, regulatory subunit 1b (p35))
- cplx2a (complexin 2a)
- synj1 (synaptojanin 1)
- scn8aa (sodium channel, voltage gated, type VIII, alpha subunit a)
- cacng2a (calcium voltage-gated channel auxiliary subunit gamma 2a)
- myo18aa (myosin XVIIIAa)
- s100b (S100 calcium binding protein, beta (neural))
- robo2 (roundabout, axon guidance receptor, homolog 2 (Drosophila))
- thrb (thyroid hormone receptor beta)
- map1b (microtubule-associated protein 1B)
- appb (amyloid beta precursor protein b)
- pvalb7 (parvalbumin 7)
- mstna (myostatin a)
- gja1b (gap junction protein alpha 1b)
- slc1a2b (solute carrier family 1 member 2b)
- fabp7a (fatty acid binding protein 7, brain, a)
- en2a (engrailed homeobox 2a)
- mlc1 (modulator of VRAC current 1)
- npy (neuropeptide Y)
- ndrg4 (NDRG family member 4)
- camk2g1 (calcium/calmodulin dependent protein kinase II gamma 1)
- cntn1b (contactin 1b)
- shox (shox homeobox)
- gsk3ba (glycogen synthase kinase 3 beta, genome duplicate a)
- c1qtnf4 (C1q and TNF related 4)
- cacna1aa (calcium voltage-gated channel subunit alpha1 Aa)
- kif1b (kinesin family member 1B)
- dkk3a (dickkopf WNT signaling pathway inhibitor 3a)
- pth2 (parathyroid hormone 2)
- zeb1b (zinc finger E-box binding homeobox 1b)
- snap25a (synaptosome associated protein 25a)
- dmxl2 (Dmx like 2)
- crhb (corticotropin releasing hormone b)
- zbtb4 (zinc finger and BTB domain containing 4)
- olfm1a (olfactomedin 1a)
- gabrb2a (gamma-aminobutyric acid type A receptor subunit beta2a)
- appa (amyloid beta precursor protein a)
- fez1 (fasciculation and elongation protein zeta 1 (zygin I))
- atp6v1b2b (ATPase H+ transporting V1 subunit B2b)
- chd5 (chromodomain helicase DNA binding protein 5)
- diras1a (DIRAS family GTPase 1a)
- epha4a (eph receptor A4a)
- atp6v0cb (ATPase H+ transporting V0 subunit cb)
- cacna1ab (calcium voltage-gated channel subunit alpha1 Ab)
- rac3b (Rac family small GTPase 3b)
- furinb (furin, paired basic amino acid cleaving enzyme b)
- sptan1 (spectrin alpha, non-erythrocytic 1)
- fus (FUS DNA/RNA binding protein)
- camk1db (calcium/calmodulin dependent protein kinase IDb)
